GO term: axon midline choice point recognition
Species: Danio rerio
Database: Gene Ontology annotations
Description: The recognition of molecules at the central nervous system midline choice point by an axon growth cone; this choice point determines whether the growth cone will cross the midline.
Identifier: GO:0016199
Parent terms: is a axon choice point recognition
Aspect: biological process
Evidence codes: IEA electronic annotation; IGI genetic interaction; IMP mutant phenotype

Genes annotated directly (3):
- adcy1b (adenylate cyclase 1b): acts upstream of or within, IGI with ZFIN:ZDB-MRPHLNO-100622-1, ZFIN:ZDB-MRPHLNO-100622-2, ZFIN:ZDB-MRPHLNO-100805-5, ZFIN:ZDB-MRPHLNO-100805-6 PMID:20505109
- robo1 (roundabout, axon guidance receptor, homolog 1 (Drosophila)): involved in, IEA
- robo3 (roundabout, axon guidance receptor, homolog 3 (Drosophila)): acts upstream of or within, IMP PMID:19496826 | involved in, IEA
